Gene set: NB-4_cell
Species: Homo sapiens
Database: Enrichr library Jensen TISSUES
Set type: genes or proteins expressed in a tissue or cell type
Resource: http://tissues.jensenlab.org/

Genes (16):
- IFIT3 (interferon induced protein with tetratricopeptide repeats 3)
- CHMP5 (charged multivesicular body protein 5)
- ZNF256 (zinc finger protein 256)
- HOXA-AS2 (HOXA cluster antisense RNA 2)
- CNTN6 (contactin 6)
- LIAS (lipoic acid synthetase)
- CNTN5 (contactin 5)
- HOTAIRM1 (HOXA transcript antisense RNA, myeloid-specific 1)
- PLSCR1 (phospholipid scramblase 1)
- ZNF254 (zinc finger protein 254)
- UBA7 (ubiquitin like modifier activating enzyme 7)
- PML (PML nuclear body scaffold)
- ZNF257 (zinc finger protein 257)
- DNAJC8 (DnaJ heat shock protein family (Hsp40) member C8)
- NOMO1 (NODAL modulator 1)
- ARMC12 (armadillo repeat containing 12)
